Protein-tyrosine phosphatase SHP-2 (PTPN11)
Therapeutic Target Database, clinical trial target

Gene: PTPN11
Synonyms: Tyrosine-protein phosphatase non-receptor type 11; SHPTP2; SHP2; SHP-2; SH-PTP3; SH-PTP2; Protein-tyrosine phosphatase SHP2; Protein-tyrosine phosphatase 2C; Protein-tyrosine phosphatase 1D; PTP2C; PTP-2C; PTP-1D
Class: Phosphoric monoester hydrolase
EC number: EC 3.1.3.48
Function: Positively regulates MAPK signal transduction pathway. Dephosphorylates GAB1, ARHGAP35 and EGFR. Dephosphorylates ROCK2 at 'Tyr-722' resulting in stimulatation of its RhoA binding activity. Dephosphorylates CDC73. Acts downstream of various receptor and cytoplasmic protein tyrosine kinases to participate in the signal transduction from the cell surface to the nucleus.

Drugs by highest clinical status
Phase 1/2: JAB-3312
Phase 1: TNO155 (inhibitor); PF-07284892; RG6433; JAB-3068; BBP-398; A380; SAR442720; RLY-1971
Patented: NSC-87877
Investigative: Dodecane-Trimethylamine (inhibitor)
